Compound: patulin
Species: Homo sapiens
Database: DSigDB
Evidence: ChEMBL activity

Targets (6):
- CDK1 (cyclin dependent kinase 1)
- CFL1 (cofilin 1)
- JUN (Jun proto-oncogene, AP-1 transcription factor subunit)
- MAPK1 (mitogen-activated protein kinase 1): Potency 31622.8 nM
- MAPT (microtubule associated protein tau): Potency 1995.3 nM; Potency 2238.7 nM
- TP53 (tumor protein p53): Potency 12589.3 nM; Potency 7943.3 nM
